Organism: Saccharomyces cerevisiae S288C
Source: Saccharomyces Genome Database phenotype annotations

Genes whose perturbation gives this phenotype (1):
- MRS6 (GTPase-activating protein MRS6): overexpression, classical genetics, galactose (2%), modest reduction in the phosphorylation of Hog1 and hyperosmotic response pathway activation during  PMID:33335117

Phenotype: protein/peptide modification: decreased (potassium chloride)
Parent terms: is a protein/peptide modification: decreased
